Organism: Danio rerio
Source: FishEnrichr library GO Biological Process GeneRIF
Set type: genes linked to the term through PubMed papers that mention both

Genes (13):
apc, bmp2b, dkk3a, hipk2, igf1, mapk14a, mtor, ptena, ptpn9a, smad4a, stat3, stat6, tbk1

Set: negative regulation of peptidyl-serine phosphorylation (GO:0033137)
